behavioral response to ethanol
Macaca mulatta, Gene Ontology annotations

Any process that results in a change in the behavior of an organism as a result of an ethanol stimulus.

Identifier: GO:0048149
Synonyms: behavioural response to ethanol
Parent terms: is a adult behavior; part of response to ethanol
Aspect: biological process
Evidence codes: IBA biological aspect of ancestor; IEA electronic annotation

Genes annotated directly (3):
- OPRM1 (opioid receptor mu 1): involved in, IEA
- CRHBP (corticotropin releasing hormone binding protein): involved in, IEA
- DBH (dopamine beta-hydroxylase): involved in, IBA
